GO term: transmembrane receptor protein tyrosine kinase activity
Species: Macaca mulatta
Database: Gene Ontology annotations
Description: Combining with a signal and transmitting the signal from one side of the membrane to the other to initiate a change in cell activity by catalysis of the reaction: ATP + a protein-L-tyrosine = ADP + a protein-L-tyrosine phosphate.
Identifier: GO:0004714
Parent terms: is a protein tyrosine kinase activity; is a transmembrane receptor protein kinase activity
Child terms with annotated genes: ephrin receptor activity (14); epidermal growth factor receptor activity (3); fibroblast growth factor receptor activity (5); hepatocyte growth factor receptor activity (1); insulin receptor activity (3); insulin-like growth factor receptor activity (1); macrophage colony-stimulating factor receptor activity (1); platelet-derived growth factor receptor activity (3); stem cell factor receptor activity (1); vascular endothelial growth factor receptor activity (6); placental growth factor receptor activity (1); protein tyrosine kinase collagen receptor activity (2); brain-derived neurotrophic factor receptor activity (1)
Aspect: molecular function
Evidence codes: IBA biological aspect of ancestor; IEA electronic annotation

Genes annotated directly (1):
- ROR2 (receptor tyrosine kinase like orphan receptor 2): enables, IBA

Genes annotated directly: enables, IEA (26):
FGFR3, EPHA5, FLT1, EPHA6, EPHA4, PDGFRB, KDR, IGF1R, EPHA3, EPHB3, NTRK2, MET, INSRR, PDGFRA, EPHB1, ZNF346, ERBB3, DDR1, EPHB2, FGFR1, FGFR2, EPHA7, CSF1R, DDR2, FLT4,
INSR

Genes annotated directly: enables, IBA; IEA (13):
- ALK (ALK receptor tyrosine kinase)
- AXL (AXL receptor tyrosine kinase)
- EGFR (epidermal growth factor receptor)
- EPHA2 (EPH receptor A2)
- EPHA8 (EPH receptor A8)
- FLT3 (fms related receptor tyrosine kinase 3)
- KIT (KIT proto-oncogene, receptor tyrosine kinase)
- LTK (leukocyte receptor tyrosine kinase)
- MST1R (macrophage stimulating 1 receptor)
- MUSK (muscle associated receptor tyrosine kinase)
- RET (ret proto-oncogene)
- ROS1 (ROS proto-oncogene 1, receptor tyrosine kinase)
- TEK (TEK receptor tyrosine kinase)

Genes annotated directly: enables, IEA; IBA (9):
- NTRK1 (neurotrophic receptor tyrosine kinase 1)
- MERTK (MER proto-oncogene, tyrosine kinase)
- TIE1 (tyrosine kinase with immunoglobulin like and EGF like domains 1)
- TYRO3 (TYRO3 protein tyrosine kinase)
- ERBB4 (erb-b2 receptor tyrosine kinase 4)
- NTRK3 (neurotrophic receptor tyrosine kinase 3)
- EPHA1 (EPH receptor A1)
- ERBB2 (erb-b2 receptor tyrosine kinase 2)
- EPHB4 (EPH receptor B4)

Shown not to apply (2):
- ROR1 (receptor tyrosine kinase like orphan receptor 1): enables, IBA
- RYK (receptor like tyrosine kinase): enables, IBA

Further genes annotated to more specific terms (7):
EPHA10, FGFRL1, EFEMP1, NRP2, NRP1, PDGFRL, EPHB6
